# cerebral folate receptor alpha deficiency

Organism: Rattus norvegicus
Source: Rat Genome Database disease ontology annotations
Evidence codes: ISO sequence orthology

A vitamin metabolic disorder that has material basis in mutations in the folate receptor 1 (FOLR1) gene coding for folate receptor alpha (FRalpha), is located in the brain and is characterized by progressive movement disturbance, psychomotor decline, and epilepsy.

Genes annotated directly (1):
- Folr1 (folate receptor alpha): ISO from CTD; ISO from OMIM

Identifier: DOID:0050719
Synonyms: cerebral folate deficiency; CEREBRAL FOLATE TRANSPORT DEFICIENCY; FOLR1-RELATED CONDITION; NCFTD; neurodegeneration due to cerebral folate transport deficiency
Parent terms: is a vitamin metabolic disorder; is a autosomal recessive disease; is a neuroaxonal dystrophy
